Organism: Mus musculus
Source: Mouse Genome Informatics, Mammalian Phenotype annotations of single-gene genotypes

Genes whose perturbation gives this phenotype (6):
- Akap12 (A kinase anchor protein 12): Akap12<tm1Ihg>/Akap12<tm1Ihg> PMID:18593908
- Cyp19a1 (cytochrome P450, family 19, subfamily a, polypeptide 1): Cyp19a1<tm1Esi>/Cyp19a1<tm1Esi> PMID:11356695
- Elac2 (elaC ribonuclease Z 2): Elac2<em1Afi>/Elac2<em1Afi> PMID:37093546
- Nkx3-1 (NK3 homeobox 1): Nkx3-1<tm1Hha>/Nkx3-1<tm1Hha> PMID:10906459; Nkx3-1<tm1Hha>/Nkx3-1<+> PMID:10906459; Nkx3-1<tm1Mms>/Nkx3-1<tm1Mms> PMID:10215624; 1 more
- Pten (phosphatase and tensin homolog): Pten<tm1Ppp>/Pten<tm2Ppp> PMID:14691534
- Tgfb2 (transforming growth factor, beta 2): Tgfb2<tm1Doe>/Tgfb2<+> PMID:12220125

Phenotype: prostate gland anterior lobe hyperplasia
increase in the number of normal cells in normal arrangement in the prostate gland anterior lobe, typically resulting in increased size
Identifier: MP:0005305
Synonyms: anterior prostate hyperplasia; AP hyperplasia; CG hyperplasia; coagulating gland hyperplasia; hyperplastic anterior prostate lobe; hyperplastic coagulating gland
Parent terms: is a enlarged prostate gland anterior lobe
